Organism: Mus musculus
Source: MSigDB 2026.2.Mm, GO biological process

Members (240):
Abl1, Abl2, Acsl6, Actr2, Actr3, Adam10, Adam17, Adamts1, Adcyap1, Adnp, Afdn, Agt, Ahi1, Alk, Alkal1, Alkal2, Amigo1, Ankrd1, Ankrd27, Ap2a1, Apbb1, Apoe, Arf6, Arhgap35, Arsb,
Atf1, Atoh7, Atp1b2, Atp8a2, Avil, Baiap2, Bcl11a, Bdnf, Bhlhb9, Bmp4, Bmp5, Bmp7, Braf, Camk1, Camk1d, Camk2b, Caprin1, Caprin2, Cask, Cbfa2t2, Cd24a, Cflar, Clip1, Cnr1, Cntf,
Cntn1, Cobl, Cpeb1, Creb3l2, Crp, Crtc1, Cttn, Cux2, Cx3cl1, Cxcl5, Cyfip1, Dab2ip, Dbn1, Dcc, Ddx56, Dhx36, Disc1, Dmd, Dnm1l, Dock4, Dpysl3, Dvl1, Dynlt1b, Eef2k, Ehd1,
Elavl4, Elmo2, Enc1, Ep300, Epha3, Ephb2, Epo, Epor, Ezh2, Fbxo38, Fes, Fez1, Fgfr1, Fig4, Fkbp1b, Flna, Fut9, Fyn, Fzd1, Gm5849, Gpc2, Gprc5b, Grn, Hap1, Hgf,
Hspa5, Hspb1, Htr7, Igf1r, Ikbkb, Il1rapl1, Il6, Ins1, Ins2, Iqgap1, Itga3, Itga6, Itgb1, Itpka, Itpr1, Kalrn, Kat2b, Katnb1, Khdc3, Kidins220, Kif3c, Lif, Lrp1, Lrp6, Lrp8,
Lrrc7, Ltk, Lyn, Magi2, Mapre3, Mapt, Marcks, Mark2, Mdk, Met, Mfn1, Mfn2, Mir124a-1, Mir124a-2, Mir124a-3, Mob2, Mtor, Nck1, Nckipsd, Ndel1, Ndnf, Ndrg4, Negr1, Neu1, Nf1,
Nfe2l2, Ngf, Ngfr, Nlgn1, Nme1, Nox1, Nptn, Nrg1, Nrxn1, Ntm, Ntrk1, Ntrk2, Ntrk3, Opa1, P2ry2, P3h1, Pacsin1, Pafah1b1, Pak3, Pcp4, Pla2g3, Plk5, Plppr5, Plxnb2, Plxnb3,
Ppp1r9a, Ppp2r5b, Ppp2r5d, Prkci, Prkd1, Ptk2b, Ptk6, Ptk7, Ptn, Ptpn5, Ptprd, Ptprz1, Pum2, Qki, Rap1a, Rapgef1, Rapgef2, Reln, Ret, Retreg3, Rgma, Rgs2, Rit2, Robo3, Rrn3,
Rtn4, S100a9, Scarb2, Scarf1, Scn1b, Serpine2, Serpinf1, Serpini1, Setx, Sez6, Sf3a2, Shoc2, Sirt1, Slc30a1, Snx3, Sphk1, Srcin1, Stau2, Stk24, Stmn2, Styxl1, Tenm3, Tiam1, Tlr2, Tmem106b,
Tmem30a, Tnn, Tox, Trim67, Tsc2, Tubb2b, Twf2, Ube2v2, Vldlr, Washc5, Wnt5a, Xlr3b, Xlr4b, Zdhhc15, Zfp804a

Set: GOBP_POSITIVE_REGULATION_OF_NEURON_PROJECTION_DEVELOPMENT
positive regulation of neuron projection development
Exact source: GO:0010976
